Gene list: PTPN14
Species: Homo sapiens
Database: Enrichr library BioPlex 2017
Set type: proteins that physically interact with the named protein or belong to its complex
Resource: http://bioplex.hms.harvard.edu/

Genes (10):
RHPN1, MAGI3, STXBP4, PDLIM7, YAP1, PHF20, JPH4, PARD6B, MAGI1, ACAD11
